Organism: Caenorhabditis elegans
Source: Alliance of Genome Resources disease annotations
Evidence codes: IEA electronic annotation

Associated genes (8):
- let-413 (PDZ domain-containing protein;Protein Scribble homolog let-413): implicated via orthology, IEA based on scrib (Dme)
- let-60 (Ras protein let-60): implicated via orthology, IEA based on Ras85D (Dme)
- let-756 (Protein let-756): implicated via orthology, IEA based on FGF9 (Hsa)
- lgl-1 (Lethal giant larvae homologue 2 domain-containing protein): implicated via orthology, IEA based on l(2)gl (Dme)
- pole-1 (DNA polymerase epsilon catalytic subunit): implicated via orthology, IEA based on POL2 (Sce)
- sav-1 (Protein salvador homolog 1): implicated via orthology, IEA based on sav (Dme)
- T24D5.4 (non-specific serine/threonine protein kinase): implicated via orthology, IEA based on wts (Dme)
- wts-1 (Serine/threonine-protein kinase WARTS homolog): implicated via orthology, IEA based on wts (Dme)

Further genes annotated to more specific terms (160):
let-805, fdgt-1, hlh-30, wht-1, gsr-1, vab-3, wht-2, top-2, egl-15, ceh-34, pvf-1, ced-9, jun-1, K03B8.6, F11E6.8, ost-1, ZK892.4, asb-1, wht-6, pbrm-1, zmp-6, cki-2, mpk-1, pld-1, cav-2,
T15B7.1, pbs-1, mek-2, F53H8.3, wht-5, vab-19, tig-2, disl-2, pgp-9, cye-1, pgp-7, F30F8.9, cyb-1, gst-41, pgp-6, elt-1, hmp-1, R09B5.11, cdc-14, pgp-12, ceh-33, C24A3.4, sfrp-1, manf-1, ver-1,
F56A4.4, R151.1, nfm-1, hmp-2, rsp-6, lin-28, pgp-3, pgp-5, C36B7.2, gst-1, dbl-1, mes-2, prcc-1, pgp-1, pak-1, cyb-2.1, egl-2, anmt-1, ndk-1, F59F5.3, rsp-2, C35A11.4, mom-5, anmt-3, rsp-1,
pgp-2, wht-4, bir-1, cdk-9, aha-1, atp-3, mlh-1, arrd-6, akt-2, gst-25, skpt-1, rsf-1, ddr-2, apr-1, nhr-2, akt-1, hif-1, air-2, pfas-1, mys-2, jmjd-2, sma-2, bir-2, pax-2, let-363,
cyd-1, K08F9.1, cav-1, Y46B2A.3, pgp-4, cdk-4, Y45G12C.3, timp-1, rog-1, utx-1, trt-1, cyb-2.2, F49B2.6, lin-44, pak-2, ver-3, pyr-1, egl-9, vhl-1, mthf-1, jmjd-3.2, ver-4, nhr-209, msh-2, pcn-1,
cri-2, F56A4.3, zmp-5, asb-2, daf-18, swsn-1, nhl-2, egl-38, iscu-1, dcr-1, gst-23, met-1, cah-5, rsp-3, ppat-1, flcn-1, sem-4, F13B12.2, cbp-1, pgp-14, cki-1, pgp-8, let-23, rsp-4, Y82E9BR.3,
sta-1, exc-14, aap-1, snfc-5, gst-10, wht-8, daf-2, cnp-2, sma-4, ced-3

Disease: kidney cancer
A urinary system cancer that is located in the kidney.
Identifier: DOID:263
Synonyms: cancer of kidney; cancer of the kidney; kidney cancers; malignant neoplasm of kidney except pelvis; malignant tumour of kidney; renal cancer
Parent terms: is a urinary system cancer; is a Kidney Neoplasms
Child terms with annotated genes: nephroblastoma (53); childhood kidney cancer (1); renal carcinoma (143)
